# malonyl-CoA biosynthetic process

Organism: Homo sapiens
Source: Gene Ontology annotations
Aspect: biological process
Evidence codes: IEA electronic annotation

The chemical reactions and pathways resulting in the formation of malonyl-CoA, the S-malonyl derivative of coenzyme A.

Genes annotated directly (3):
- ACACA (acetyl-CoA carboxylase alpha): involved in, IEA
- ACACB (acetyl-CoA carboxylase beta): involved in, IEA
- ACLY (ATP citrate lyase): involved in, IEA

Identifier: GO:2001295
Synonyms: malonyl-CoA anabolism; malonyl-CoA biosynthesis; malonyl-CoA formation; malonyl-CoA synthesis
Parent terms: is a acyl-CoA biosynthetic process; is a malonyl-CoA metabolic process
